Therapeutic Target Database, literature-reported target

Drugs by highest clinical status
Investigative: S,S-(2-Hydroxyethyl)Thiocysteine (inhibitor)

Function: Catalyzes the epimerization of the C3' and C5'positions of dTDP-6-deoxy-D-xylo-4-hexulose, forming dTDP-6-deoxy-L-lyxo-4-hexulose. Involved in the biosynthesis of the dTDP-L-rhamnose which is a component of the critical linker, D-N-acetylglucosamine-L-rhamnose disaccharide, which connects the galactan region of arabinogalactan to peptidoglycan via a phosphodiester linkage.
EC number: EC 5.1.3.13
Class: Racemases and epimerases
Synonyms: dTDP-L-rhamnose synthase; dTDP-6-deoxy-D-xylo-4-hexulose 3,5-epimerase; dTDP-4-keto-6-deoxyglucose 3,5-epimerase; dTDP-4-dehydrorhamnose 3,5-epimerase; Thymidine diphospho-4-keto-rhamnose 3,5-epimerase
Gene: MycB rmlC
Target: Mycobacterium DTDP-dehydrorhamnose epimerase rmlC (MycB rmlC)
